GO term: GABA receptor binding
Species: Rattus norvegicus
Database: Gene Ontology annotations
Description: Binding to a gamma-aminobutyric acid (GABA, 4-aminobutyrate) receptor.
Identifier: GO:0050811
Synonyms: 4-aminobutanoate receptor binding; 4-aminobutyrate receptor binding; gamma-aminobutyric acid receptor binding
Parent terms: is a signaling receptor binding
Aspect: molecular function
Evidence codes: IBA biological aspect of ancestor; IDA direct assay; IEA electronic annotation; IMP mutant phenotype; IPI physical interaction; ISO sequence orthology

Genes annotated directly (14):
- Arfgef2 (ARF guanine nucleotide exchange factor 2): enables, IMP PMID:15198677
- Maf1 (MAF1 negative regulator of RNA polymerase III): enables, IPI with Gabrb3 PMID:20417281
- Gabrg1 (gamma-aminobutyric acid type A receptor subunit gamma 1): enables, IPI with Gabrb1 PMID:17959749; IPI with Gabra5 PMID:17959749
- Plcl1 (phospholipase C-like 1): enables, IDA PMID:16754670
- Lhfpl4 (LHFPL tetraspan subfamily member 4): enables, IDA PMID:28279354; IBA; IEA; ISO
- Gabra5 (gamma-aminobutyric acid type A receptor subunit alpha 5): enables, IPI with Gabrb1 PMID:17959749; IPI with Gabrg1 PMID:17959749
- Jakmip1 (janus kinase and microtubule interacting protein 1): enables, IBA; ISO
- Gabarap (GABA type A receptor-associated protein): enables, IPI with RGD:62259 PMID:15601949; IBA; ISO
- Akap5 (A-kinase anchoring protein 5): enables, IDA PMID:12595241; IBA
- Trak2 (trafficking kinesin protein 2): enables, IDA PMID:12034717; IMP PMID:12034717; IBA
- Plcl2 (phospholipase C-like 2): enables, IEA; ISO
- Shisa7 (shisa family member 7): enables, IBA; ISO
- Gabarapl1 (GABA type A receptor associated protein like 1): enables, IBA
- Gabrb1 (gamma-aminobutyric acid type A receptor subunit beta1): enables, IPI with Gabra5 PMID:17959749; IPI with Gabrg1 PMID:17959749

Genes annotated directly: enables, ISO (4):
- Trak1 (trafficking kinesin protein 1)
- Clptm1 (CLPTM1 regulator of GABA type A receptor forward trafficking)
- Ppp2ca (protein phosphatase 2 catalytic subunit alpha)
- Erbb4 (erb-b2 receptor tyrosine kinase 4)
